Organism: Candidozyma auris
Source: Gene Ontology annotations
Aspect: cellular component
Evidence codes: IEA electronic annotation

Genes annotated directly (2):
- B9J08_003344: part of, IEA
- B9J08_001563: part of, IEA

GO term: Ragulator complex
A vacuolar membrane-anchored guanine nucleotide exchange factor (GEF) complex for the Rag GTPases (Gtr1-Gtr2 GTPase complex GO:1990131) in TORC1 signaling pathway. In human, Ragulator is comprised of the membrane anchor subunit LAMTOR1 (Meh1p in S. cerevisiae, Lam1 in S. pombe), a GEF subunit LAMTOR2 ( Slm4 in S. cerevisiae , Lam2 in S. pombe ) , LAMTOR3 (no S. cerevisiae ortholog identified, Lam3 in S. pombe) , LAMTOR4 (no S. cerevisiae ortholog identified, Lam4 in S. pombe), and LAMTOR5 (no S. cerevisiae or S. pombe ortholog identified).
Identifier: GO:0071986
Synonyms: MAPKSP1/ROBLD3/C11orf59 complex; Rag GEF
Parent terms: is a guanyl-nucleotide exchange factor complex; is a membrane protein complex; part of vacuolar membrane
